LRRC32 (Homo sapiens): relations recorded in MSigDB transcription factor motif sets

LRRC32 has its expression controlled by JUN; SPI1; STAT4; STAT6.